# EPI-1540-1 (CCNA2)

Organism: Homo sapiens
Source: Harmonizome dataset NURSA Protein Complexes
Set type: protein complex
Association: protein-protein complex associations by identification of protein in complex recovered using IP-MS
Measurement: protein complex by immuno-precipitation followed by mass spectrometry

Genes (81):
- NDRG1 (N-myc downstream regulated 1)
- TRIP13 (thyroid hormone receptor interactor 13)
- TBR1 (T-box brain transcription factor 1)
- TUBB6 (tubulin beta 6 class V)
- HSPB1 (heat shock protein family B (small) member 1)
- DDB1 (damage specific DNA binding protein 1)
- TOP2A (DNA topoisomerase II alpha)
- CEP83 (centrosomal protein 83)
- RPL7 (ribosomal protein L7)
- DCD (dermcidin)
- HSPA9 (heat shock protein family A (Hsp70) member 9)
- DNAH5 (dynein axonemal heavy chain 5)
- TUBB4B (tubulin beta 4B class IVb)
- DDX39A (DExD-box helicase 39A)
- RPS4X (ribosomal protein S4 X-linked)
- KIF17 (kinesin family member 17)
- SKIC8 (SKI8 subunit of superkiller complex)
- GTF2I (general transcription factor IIi)
- HSPA8 (heat shock protein family A (Hsp70) member 8)
- VAX1 (ventral anterior homeobox 1)
- SLC25A17 (solute carrier family 25 member 17)
- TUBA1C (tubulin alpha 1c)
- HSPA2 (heat shock protein family A (Hsp70) member 2)
- DDX17 (DEAD-box helicase 17)
- GFER (growth factor, augmenter of liver regeneration)
- RFC4 (replication factor C subunit 4)
- NIBAN2 (niban apoptosis regulator 2)
- TP53BP2 (tumor protein p53 binding protein 2)
- ALX1 (ALX homeobox 1)
- HSPA6 (heat shock protein family A (Hsp70) member 6)
- RBM10 (RNA binding motif protein 10)
- HSD17B4 (hydroxysteroid 17-beta dehydrogenase 4)
- CCAR1 (cell division cycle and apoptosis regulator 1)
- RFC2 (replication factor C subunit 2)
- KIF1A (kinesin family member 1A)
- ENO1 (enolase 1)
- EEF1A1 (eukaryotic translation elongation factor 1 alpha 1)
- HSPA5 (heat shock protein family A (Hsp70) member 5)
- DSG1 (desmoglein 1)
- HSP90AB1 (heat shock protein 90 alpha family class B member 1)
- CTR9 (CTR9 component of Paf1/RNA polymerase II complex)
- GUSB (glucuronidase beta)
- FNDC11 (fibronectin type III domain containing 11)
- LMNA (lamin A/C)
- PTBP2 (polypyrimidine tract binding protein 2)
- UBQLN1 (ubiquilin 1)
- HSP90AA1 (heat shock protein 90 alpha family class A member 1)
- TUBB2A (tubulin beta 2A class IIa)
- POLDIP3 (DNA polymerase delta interacting protein 3)
- ACTG1 (actin gamma 1)
- FLNA (filamin A)
- RPLP0 (ribosomal protein lateral stalk subunit P0)
- DSP (desmoplakin)
- LARS1 (leucyl-tRNA synthetase 1)
- CSTA (cystatin A)
- TUBB (tubulin beta class I)
- PCBP1 (poly(rC) binding protein 1)
- CDC73 (cell division cycle 73)
- ANXA1 (annexin A1)
- FBXL16 (F-box and leucine rich repeat protein 16)
- TUBA3E (tubulin alpha 3e)
- NUCLEOLIN (nucleolin multifunctional protein)
- HSPA1B (heat shock protein family A (Hsp70) member 1B)
- PTBP1 (polypyrimidine tract binding protein 1)
- PAF1 (PAF1 component of Paf1/RNA polymerase II complex)
- DYNC1H1 (dynein cytoplasmic 1 heavy chain 1)
- PARP1 (poly(ADP-ribose) polymerase 1)
- ARG1 (arginase 1)
- LYZ (lysozyme)
- UBQLN4 (ubiquilin 4)
- UBA52 (ubiquitin A-52 residue ribosomal protein fusion product 1)
- EXOSC6 (exosome component 6)
- PCBP2 (poly(rC) binding protein 2)
- MAD1L1 (mitotic arrest deficient 1 like 1)
- ALYREF (Aly/REF export factor)
- VIM (vimentin)
- EIF3C (eukaryotic translation initiation factor 3 subunit C)
- LEO1 (LEO1 component of Paf1/RNA polymerase II complex)
- DDX5 (DEAD-box helicase 5)
- PHGDH (phosphoglycerate dehydrogenase)
- MS4A10 (membrane spanning 4-domains A10)
